# basal RNA polymerase II transcription machinery binding

Organism: Homo sapiens
Source: Harmonizome dataset GO Molecular Function Annotations 2025
Set type: molecular function
Association: gene-molecular function associations from curated gene annotations
Measurement: association by literature curation

Interacting selectively and non-covalently with the basal transcription machinery for RNA polymerase II which is composed of the RNA polymerase II core enzyme, a multisubunit eukaryotic nuclear RNA polymerase typically composed of twelve subunits, and the basal RNA polymerase II transcription factors, the minimal set of factors required for formation of the preinitiation complex (PIC) by the RNA polymerase. (Gene Ontology, GO_0001099)

Genes (38):
ELP4, PAF1, CTR9, POLR2M, TBP, DRAP1, DHX9, HNRNPU, WDR43, RPRD2, CCAR2, GTF2F1, LLPH, GTF2A2, SMYD2, ERCC5, ELP2, NCOA3, AGO2, RTRAF, CDC73, SCAF8, URI1, ELOF1, RECQL5,
PCF11, GTF2A1, RPRD1B, UVSSA, GTF2B, ZNF326, RPRD1A, AREG, SUPT4H1, WAC, ESRRB, AGO1, TAF1

Link: http://amigo.geneontology.org/amigo/term/GO:0001099
